macrophage activation
Mus musculus, miEAA, miRPathDB GO Biological process mature

microRNAs (2):
mmu-miR-1948-3p, mmu-miR-568
